Relations of Homo sapiens MIR5010 in curated interaction databases, through Pathway Commons

MIR5010 interacts with RIGI (BioGRID) [PMID 32513696].